# varicose veins

Organism: Homo sapiens
Source: Harmonizome dataset GWASdb SNP-Phenotype Associations
Set type: phenotype
Association: gene-phenotype associations by manual GWAS curation
Measurement: genetic association by data aggregation from genome-wide association and other genetic association studies

A vein disease that is characterized by swollen, twisted veins visible just under the surface of the skin. (Human Disease Ontology, DOID_799)

Genes (17):
GPR176, AGBL3, CAMK4, CYP27C1, SEMA3C, SCAPER, ARHGAP24, LTA4H, NKAIN2, OSBPL3, EBF1, IRS1, PBX1, GADL1, BFSP2, ERC2, NPAS3

Link: http://jjwanglab.org/gwasdb/gwasdb2/gwasdb2/go_trait/HP:0002619
